Structure: allantois-associated posterior visceral endoderm
Species: Mus musculus
Database: Alliance of Genome Resources curated wild-type expression
Identifier: EMAPA:38136
Parent terms: part of extraembryonic posterior visceral endoderm
Aspect: anatomical structure

Genes expressed here (2):
- Mixl1 (Mix paired-like homeobox): (TS11, immunohistochemistry) PMID:24632399; (TS10, immunohistochemistry) PMID:24632399
- Runx1 (runt related transcription factor 1): (TS11, knock-in reporter) PMID:24632399
